Organism: Homo sapiens
Source: miEAA, GO Annotations indirect mature

microRNAs (362):
hsa-miR-6777-3p, hsa-miR-4716-3p, hsa-miR-6509-5p, hsa-miR-3613-3p, hsa-miR-5703, hsa-miR-635, hsa-miR-7113-3p, hsa-miR-6773-3p, hsa-miR-4763-3p, hsa-miR-1236-3p, hsa-let-7f-5p, hsa-miR-4434, hsa-miR-3688-5p, hsa-miR-4475, hsa-miR-4791, hsa-miR-3960, hsa-miR-378c, hsa-miR-4430, hsa-miR-6764-5p, hsa-miR-3925-5p, hsa-miR-6878-5p, hsa-miR-519c-3p, hsa-miR-196a-3p, hsa-miR-105-5p, hsa-miR-215-5p,
hsa-miR-1537-5p, hsa-miR-495-5p, hsa-miR-6749-3p, hsa-miR-200c-3p, hsa-miR-6862-3p, hsa-miR-6794-5p, hsa-miR-657, hsa-miR-513a-5p, hsa-miR-4446-3p, hsa-miR-136-5p, hsa-miR-92a-3p, hsa-miR-6515-3p, hsa-miR-15b-5p, hsa-miR-4306, hsa-miR-98-5p, hsa-miR-371b-5p, hsa-miR-6808-5p, hsa-miR-4736, hsa-miR-30e-5p, hsa-miR-6791-5p, hsa-miR-570-3p, hsa-miR-6778-3p, hsa-miR-548a-3p, hsa-miR-6889-3p, hsa-miR-1827,
hsa-miR-6760-5p, hsa-miR-665, hsa-miR-6512-3p, hsa-miR-6847-3p, hsa-miR-5189-5p, hsa-let-7d-3p, hsa-miR-6870-5p, hsa-miR-515-5p, hsa-miR-1909-5p, hsa-miR-32-3p, hsa-miR-6833-3p, hsa-miR-3194-5p, hsa-miR-99b-3p, hsa-miR-532-3p, hsa-miR-27b-3p, hsa-miR-16-5p, hsa-miR-499a-5p, hsa-miR-7703, hsa-miR-6892-5p, hsa-miR-519e-5p, hsa-miR-15a-5p, hsa-miR-7853-5p, hsa-miR-483-3p, hsa-miR-4722-5p, hsa-miR-4804-3p,
hsa-miR-1183, hsa-let-7c-5p, hsa-miR-124-3p, hsa-miR-4742-3p, hsa-miR-193a-5p, hsa-miR-4723-5p, hsa-miR-3125, hsa-miR-3201, hsa-miR-6754-3p, hsa-miR-7111-5p, hsa-miR-5693, hsa-miR-4467, hsa-miR-339-5p, hsa-miR-183-5p, hsa-miR-891b, hsa-miR-642a-5p, hsa-miR-548e-3p, hsa-miR-1909-3p, hsa-miR-1229-3p, hsa-miR-548al, hsa-miR-92b-3p, hsa-miR-3689f, hsa-miR-192-3p, hsa-let-7b-5p, hsa-miR-520a-5p,
hsa-miR-940, hsa-let-7i-5p, hsa-miR-593-5p, hsa-miR-6837-3p, hsa-miR-4755-3p, hsa-miR-138-5p, hsa-miR-519a-3p, hsa-miR-3646, hsa-miR-4252, hsa-miR-4714-3p, hsa-miR-5580-3p, hsa-miR-4711-3p, hsa-miR-885-5p, hsa-miR-661, hsa-miR-3187-5p, hsa-miR-4301, hsa-miR-500b-3p, hsa-miR-373-5p, hsa-miR-21-3p, hsa-miR-3919, hsa-miR-8084, hsa-miR-3162-3p, hsa-miR-331-5p, hsa-miR-3662, hsa-miR-5008-3p,
hsa-miR-378i, hsa-miR-200a-3p, hsa-miR-4793-3p, hsa-miR-3929, hsa-miR-32-5p, hsa-miR-6827-3p, hsa-miR-3671, hsa-miR-485-5p, hsa-miR-4308, hsa-miR-20b-5p, hsa-miR-5587-5p, hsa-miR-208a-3p, hsa-miR-4496, hsa-miR-1252-3p, hsa-miR-6842-3p, hsa-miR-4292, hsa-miR-429, hsa-miR-122-5p, hsa-miR-6774-5p, hsa-miR-6784-3p, hsa-miR-324-5p, hsa-miR-6835-3p, hsa-let-7d-5p, hsa-miR-302b-5p, hsa-miR-4784,
hsa-miR-6823-3p, hsa-miR-6732-3p, hsa-miR-548f-3p, hsa-miR-6837-5p, hsa-miR-218-5p, hsa-miR-141-3p, hsa-miR-4685-5p, hsa-miR-1250-3p, hsa-miR-4516, hsa-miR-6859-5p, hsa-miR-6825-5p, hsa-miR-877-5p, hsa-miR-6499-3p, hsa-let-7a-5p, hsa-let-7e-5p, hsa-miR-101-3p, hsa-miR-25-3p, hsa-miR-340-3p, hsa-miR-2276-5p, hsa-miR-6893-5p, hsa-miR-330-3p, hsa-miR-6511a-3p, hsa-miR-1292-3p, hsa-miR-371a-5p, hsa-miR-6892-3p,
hsa-miR-4691-5p, hsa-miR-7160-5p, hsa-miR-4637, hsa-miR-548az-3p, hsa-miR-6809-3p, hsa-miR-6817-5p, hsa-miR-6879-3p, hsa-miR-4698, hsa-miR-185-5p, hsa-miR-875-3p, hsa-miR-4445-3p, hsa-miR-3180-5p, hsa-miR-4478, hsa-miR-630, hsa-miR-7106-5p, hsa-miR-378d, hsa-miR-4675, hsa-miR-4727-5p, hsa-miR-6737-3p, hsa-miR-548d-3p, hsa-miR-4310, hsa-miR-4644, hsa-miR-6792-3p, hsa-miR-7157-5p, hsa-miR-6751-3p,
hsa-miR-1266-3p, hsa-miR-8072, hsa-miR-4720-3p, hsa-miR-5011-5p, hsa-miR-2681-5p, hsa-miR-4458, hsa-miR-3685, hsa-miR-6884-5p, hsa-miR-6858-3p, hsa-miR-1285-3p, hsa-miR-412-3p, hsa-miR-6798-5p, hsa-miR-4302, hsa-miR-548z, hsa-miR-4773, hsa-miR-504-3p, hsa-miR-1207-5p, hsa-miR-5698, hsa-miR-877-3p, hsa-miR-6721-5p, hsa-miR-519d-3p, hsa-miR-616-5p, hsa-miR-6511b-3p, hsa-miR-4646-3p, hsa-miR-106b-5p,
hsa-miR-498-5p, hsa-miR-6734-3p, hsa-miR-607, hsa-miR-4715-3p, hsa-miR-5011-3p, hsa-miR-7157-3p, hsa-miR-548h-3p, hsa-miR-766-3p, hsa-miR-6722-3p, hsa-miR-891a-3p, hsa-miR-4433b-3p, hsa-miR-4505, hsa-miR-4638-3p, hsa-miR-154-3p, hsa-miR-192-5p, hsa-miR-10b-5p, hsa-miR-548ac, hsa-miR-2355-3p, hsa-miR-10a-5p, hsa-miR-6756-3p, hsa-miR-210-3p, hsa-miR-3150b-3p, hsa-miR-6757-3p, hsa-miR-208b-3p, hsa-miR-3912-5p,
hsa-miR-548ar-3p, hsa-miR-20a-5p, hsa-miR-2114-3p, hsa-miR-7159-3p, hsa-miR-487a-3p, hsa-miR-375-3p, hsa-miR-4319, hsa-miR-4716-5p, hsa-miR-130a-5p, hsa-miR-500a-5p, hsa-miR-7854-3p, hsa-miR-122b-3p, hsa-miR-8485, hsa-miR-616-3p, hsa-miR-4768-5p, hsa-miR-7162-3p, hsa-miR-5582-3p, hsa-miR-612, hsa-miR-8087, hsa-miR-195-5p, hsa-miR-4500, hsa-miR-3189-3p, hsa-miR-6770-5p, hsa-miR-3689a-5p, hsa-miR-3146,
hsa-miR-30b-5p, hsa-miR-23b-3p, hsa-miR-2277-3p, hsa-miR-3689b-5p, hsa-miR-23c, hsa-miR-6771-3p, hsa-miR-3677-5p, hsa-miR-143-5p, hsa-miR-27a-3p, hsa-miR-3611, hsa-miR-3176, hsa-miR-422a, hsa-miR-18a-3p, hsa-miR-30a-5p, hsa-miR-4769-3p, hsa-miR-17-5p, hsa-miR-4303, hsa-miR-181a-2-3p, hsa-miR-4521, hsa-miR-6780a-3p, hsa-miR-372-5p, hsa-miR-6843-3p, hsa-miR-378e, hsa-miR-541-5p, hsa-miR-212-3p,
hsa-miR-4432, hsa-miR-378f, hsa-miR-1199-5p, hsa-miR-4741, hsa-miR-765, hsa-miR-493-3p, hsa-miR-3916, hsa-miR-93-5p, hsa-miR-148b-3p, hsa-miR-3064-3p, hsa-miR-202-3p, hsa-miR-3135b, hsa-miR-939-3p, hsa-miR-1301-3p, hsa-miR-4753-3p, hsa-miR-6501-5p, hsa-miR-3922-3p, hsa-miR-302d-5p, hsa-miR-30d-5p, hsa-miR-6720-5p, hsa-miR-4999-5p, hsa-miR-7152-5p, hsa-miR-6849-3p, hsa-miR-6860, hsa-miR-18a-5p,
hsa-miR-548q, hsa-miR-3689e, hsa-miR-6124, hsa-miR-155-3p, hsa-miR-7109-5p, hsa-miR-525-5p, hsa-miR-23a-3p, hsa-miR-4279, hsa-miR-3156-3p, hsa-miR-3652, hsa-miR-100-5p, hsa-miR-215-3p, hsa-miR-3667-3p, hsa-miR-4649-3p, hsa-miR-3127-3p, hsa-miR-4718, hsa-miR-335-5p, hsa-miR-30c-5p, hsa-miR-548bb-3p, hsa-miR-6819-3p, hsa-miR-5006-5p, hsa-miR-378a-3p, hsa-miR-378b, hsa-miR-5003-5p, hsa-miR-6826-3p,
hsa-miR-519b-3p, hsa-miR-200b-3p, hsa-miR-103b, hsa-miR-6848-3p, hsa-miR-1915-3p, hsa-miR-4261, hsa-miR-378h, hsa-miR-6877-3p, hsa-miR-5787, hsa-let-7g-5p, hsa-miR-450a-5p, hsa-miR-508-5p

microRNA set: germ cell development (GO:0007281)
